GO term: nuclear pore complex assembly
Species: Dictyostelium discoideum
Database: Gene Ontology annotations
Description: The aggregation, arrangement and bonding together of a set of components to form a nuclear pore complex.
Identifier: GO:0051292
Synonyms: NPC assembly; nuclear pore assembly; nuclear pore biogenesis; nuclear pore biosynthesis; nuclear pore complex biogenesis; nuclear pore complex biosynthesis
Parent terms: is a nuclear pore organization; is a pore complex assembly
Aspect: biological process
Evidence codes: ISS sequence or structural similarity

Genes annotated directly (1):
- nup98 (hypothetical protein): acts upstream of or within, ISS
